prefrontal cortex
Rattus norvegicus, TISSUES (Jensen lab), experiments channel; confidence from 1 to 5

The prefrontal cortex is the anterior part of the frontal lobes of the brain, lying in front of the motor and premotor areas.

Identifier: BTO:0002807
Parent terms: part of frontal lobe
Aspect: BrendaTissueOBO

Genes annotated directly: confidence 0, Array (1026):
A0A0G2K8X5_RAT, A2m, Abat, Abcc8, Abhd14b, Acads, Acadvl, Ackr5, Aco1, Acot2, Acsm3, Actn2, Actr2, Acvr1c, Acvr2a, Acy1, Adar, Adcy6, Adcyap1r1, Adgrl3, Adprs, Adra2a, Adra2c, Afdn, Aggf1,
Agtr2, Ahcy, Ahnak, Ahr, Ahsg, Aifm1, Akap5, Akp3, Akr1c14, Akr1c3l1, Akr7a3, Aldh1a1, Aldh1l1, Aldob, Alpi, Amacr, Ambp, Amelx, Amigo1, Ampd1, Ampd3, Anapc15, Anapc16, Ankrd24, Anpep,
Anxa1, Anxa3, Anxa7, Ap3m1, Ap4s1, Apbb3, Apeh, Apmap, Apol3l1, Aqp1, Aqp4, Aqp9, Arf2, Arhgef7, Arih2, Arl2, Arl4a, Arl5a, Arl6ip6, Arnt, Arnt2, Arr3, Arrdc1, Arsb, Asah1,
Asgr1, Asic1, Asmt, Ate1, Atosb, Atp12a, Atp2a3, Atp4a, Atrx-2, Avp, Avpr2, B3gat1, B3glct, B4galt1, Bacc1, Bak1, Bbip1, Bcl2, Bcl2l2, Bdh1, Bet1, Bgn, Bhlhe40, Bid, Bmp2,
Bmp3, Bmp6, Bmp7, Bok, Bpifa2, Brca1, Bub1b, Bud13, C1qc, C3, C4bpa, C4bpb, C4h2orf68, C5ar1, C7h8orf33, C8b, C8h15orf61, Cacna1s, Calca, Calml4, Camk1g, Camk2a, Camlg, Capn3, Capn8,
Casp1, Cav3, Cbfa2t2, Cblif, Cbs, Cbx5, Ccdc141, Ccdc88c, Cckar, Cckbr, Ccl11, Ccl2, Ccl20, Ccnb1, Ccnc, Cd1d1, Cd247, Cd38, Cd3g, Cd48, Cd5, Cd52, Cd53, Cd55, Cd79b,
Cd86, Cdc25b, Cdc42ep3, Cdh16, Cdh17, Cdk4, Cdk5r1, Cdkn1a, Cebpb, Cenatac, Cep104, Cep78, Cerkl, Cfp, Chd6, Chdh, Chrm1, Chrm2, Chrm3, Chrm4, Chrna4, Chrnb4, Cirbp, Cit, Clba1,
Clcn5, Cldn7, Clk3, Cmc2, Cmss1, Cnga1, Cnga3, Cntn1, Col10a1, Col11a1, Col4a5, Coq3, Cox8b, Cp, Cpa2, Cpg1, Cpq, Cps1, Cpt2, Cpz, Creb1, Creg1, Crhr1, Crppa, Cryaa,
Cryba1, Crygc, Cs, Csad, Csap1, Csf2rb, Csn3, Cspp1, Csrp2, Cst8, Ctbs, Cth, Ctla4, Ctps2, Ctrc, Ctsc, Ctsk, Cwf19l2, Cxcr4, Cyp17a1, Cyp1a1, Cyp1a2, Cyp24a1, Cyp26b1, Cyp2b3,
Cyp2c11, Cyp2c13, Cyp2c23, Cyp2c6, Cyp2e1, Cyp2g1, Cyp4a8, Cyp4f4, Cyp7a1, Cyp7b1, D4AED7_RAT, Dapk2, Dcaf11, Dcaf7, Ddit3, Ddr2, Ddx21, Defb1, Dennd3, Dgkh, Dhfr, Dhrs7b, Dlc1, Dlg2, Dlg3,
Dlgap3, Dmac2, Dock8, Dpep1, Dpp3, Dpp4, Dpyd, Dpys, Dspp, Dynlt1, Eed, Eef2k, Efna1, Egfr, Egln3, Egr2, Ehf, Eif2ak2, Eif2b2, Eif2b4, Emc8, Enpp3, ENSRNOP00000051312, Entpd2, Epb41,
Epn1, Epn2, Erbb3, Erbb4, Esrra, Ets1, Eva1a, Evi5, Exoc6, Exoc7, Exosc9, F1LVL9_RAT, F1LW26_RAT, Fah, Fam135a, Fam219b, Fance, Farsa, Fas, Fbp2, Fbxo30, Fbxo38, Fcer1a, Fdxr, Fev,
Fez2, Fga, Fgb, Fgf5, Fgf9, Fgfbp3, Fgfr1op2, Fgg, Fggy, Fhip2a, Fmo1, Fmod, Folh1, Fos, Foxa3, Fra10ac1, Frmd6, Fshr, Fstl1, Fuca1, Fut2, G0s2, Gabra3, Gabrb3, Gabre,
Gad2, Galt, Gbp2, Gch1, Gchfr, Gclc, Gcn1, Gcnt1, Gfi1, Gfm1, Ggcx, Ggt1, Gip, Gipr, Gja5, Gjb2, Gk, Glp1r, Glra3, Gna12, Gne, Gng7, Golga2, Gon7, Gorasp1,
Gpc2, Gpr15lg, Gpt, Gramd4, Grb14, Grik2, Grik4, Grin2a, Grin2b, Grin3a, Grm1, Grm5, Grm7, Grpca, Gsr, Gss, Gsta3, Gtf2b, Gtf2f2, Guca2b, Gucy1b2, Gzmbl2, Gzmn, Hal, Hand2,
Hba-a1, Hbe2, Hes1, Hes5, Hfe, Hint1, Hip1, Hipk3, Hk2, Hmgb2, Hmgcl, Hmgcs2, Hnmt, Hoga1, Homer2, Hpd, Hsd17b10, Hsd3b5, Hsd3b7, Hspb2, Htr2a, Htr2c, Htr4, Htr7, Htt,
Hyal2, Ica1, Id1, Ide, Ifnar1, Ifngr1, Igf2r, Igfals, Igfbp3, Igfbp5, Igfbp6, Igll1, Igsf6, Il10, Il18, Il1a, Il1rap, Il3, Il33, Il4, Il6, Il6r, Il6st, Il9, Il9r,
Inhba, Insrr, Ints13, Iqgap2, Irf7, Irs2, Isl1, Isoc2b, Itgb1, Ivl, Jag1, Jag2, Kalrn, Kat5, Kbtbd12, Kcna2, Kcna4, Kcnab1, Kcnb1, Kcne1, Kcnf1, Kcng1, Kcnh2, Kcnj1, Kcnj13,
Kcnj14, Kcnj15, Kcnj16, Kcnj3, Kcnj4, Kcnj6, Kcnj9, Kcnk3, Kcnma1, Kcnmb1, Kcnn1, Kcnv1, Kctd15, Kdm3a, Kdr, Kiaa0040, Kif13a, Kit, Kitlg, Klf10, Klf4, Klhl41, Klk1, Klk1c12, Klrb1a,
Kpnb1, Krt18, Kyat1, Lama1, Lamb2, Laptm4a, Lat, Lbh, Lbr, Ldb3, Ldlr, Lemd2, Leo1, Lepr, Lgals1, Lgals9, Lgr4, Lhb, Lif, Limk2, Lin7c, Lman1, Lmna, Lmnb1, LOC100909593,
LOC103689933, Lrch4, Lrfn4, Lrp2, Lrrc7, Lrrc8a, Lta, Ltbp1, Ltbp2, Lum, Ly6c, Lyn, Lypd8l1, Lyve1, Madcam1, Magi2, Magt1, Man1a1, Man2a1, Manea, Map2k6, Map3k3, Map4k1, Map4k4, Mapk12,
Mapre1, Mark1, Mark3, Max, Maz, Mbl1, Mbtps2, Mcf2l, Mcm6, Med1, Med13l, Med25, Med4, Med6, Mep1a, Metrnl, Mgat2, Mgat3, Mgmt, Mgp, Mgst1, Mims1, Mkrn2, Mllt10, Mme,
Mmp11, Mmp16, Mmrn1, Mpdz, Mpp3, Mpst, Mpzl1, Mrpl40, Mrpl44, Mrps11, Mrto4, Ms4a2, Msn, Msx2, Mtfr1, Mtmr10, Mtpn, Mtr, Mtrf1l, Muc2, Mxd4, Mybph, Myc, Mycn, Mydgf,
Myh11, Myh7, Myh9, Myl1, Myl11, Myl2, Myl7, Myl9, Myo1b, Myo1e, Myog, Myrf, Naa16, Nat2, Ndufs1, Neo1, Neurod1, Nexn, Nfe2l2, Nfkb1, Ngfr, Ninj1, Nipbl, Nipsnap2, Nlrp6,
Nme6, Nnt, Nol3, Nop58, Nos1, Nos2, Notch1, Nppc, Npr1, Npr2, Npr3, Nr0b2, Nr1h2, Nr2f2, Nr3c2, Nr4a2, Nrbp1, Nrp1, Nsdhl, Nthl1, Nubpl, Nup107, Nup50, Oas1b, Odf2,
Ogt, Olr1, Olr59, Oprk1, Oprm1, Oprpn, Or1f32, Or4c52, Ormdl2, Osbpl2, Otc, Oxnad1, P2rx3, Pacsin2, Padi4, Paip1, Pank2, Papss2, Paqr3, Parp2, Pax4, Pbsn, Pcolce, Pcsk5, Pcsk6,
Pdcd2, Pde3b, Pde4d, Pde6d, Pde7a, Pdhx, Pdlim1, Pdlim5, Pdp2, Pdpn, Pdzd11, Pex1, Pex11a, Pfkfb3, Pgap2, Pgr, Phactr4, Phaf1, Phf12, Phkg1, Phldb1, Pigf, Pigl, Pik3ip1, Pik3r1,
Pim3, Pip, Pitx2, Pla2g5, Plaa, Plagl1, Plat, Plcb3, Pld2, Plin2, Pln, Plod3, Plpp2, Plscr3, Pnlip, Pnn, Pnrc2, Pom121, Pon1, Ppat, Ppig, Ppip5k2, Ppox, Ppp1r10, Ppp1r15a,
Ppp1r2, Ppp1r36, Ppp1r9a, Prim2, Prkch, Prkd3, Prl, Prl8a4, Prl8a7, Prm2, Prm3, Prodh2, Prpmp5, Prps2, Prrg1, Prss8, Psen2, Psip1, Psmb9, Psmd10, Psme4, Ptbp3, Pten, Ptger3, Ptgfr,
Ptgfrn, Ptpn11, Ptpn2, Ptpn21, Ptpn3, Ptpn6, Ptprf, Ptpro, Pts, Purb, Pxmp2, Pygl, Pzp2, R3hcc1, Rab13, Rab15, Rab26, Rab33b, Rab38, Rab3c, Rab3ip, Rab4a, Rab8a, Rab8b, Rabep2,
Rabggta, Rabif, Rala, Ranbp3, Rasa1, Rasa2, Rasl11a, Rassf2, Rassf5, Rbp2, Reg1a, Renbp, Ret, Rev1, Rfk, Rfx5, Rgn, Rgs1, Rgs12, Rgs14, Rgs8, Rhbdl1, Rhd, Rhno1, Rhoc,
Rida, Rilpl2, Ripk3, Rnase3, Rnase4, Rnmt, Rock1, Rock2, Rom1, Rpa3, Rph3a, Rph3al, Rplp1l3, Rps27l, Rps6kb1, Rsph1, RT1-M3-1, Rtf1, Ryk, S100a4, S100g, S1pr1, Sack1f, Sardh, Scaf1,
Scaf4, Scaf8, Scarb2, Scd, Scfd2, Scgb1d2, Scgb1d4, Scgb2a1, Scn4a, Scn8a, Scn9a, Sdc1, Sdc2, Sele, Sell, Semg1, Septin4, Serpina1, Serpina4, Serpinb2, Serpinb3a, Serpinb9, Serpini2, Sf1, Sgk2,
Sh2b3, Sh3gl1, Shank1, Shank2, Shc3, Si, Sin3b, Skic2, Slbp, Slc10a2, Slc12a1, Slc13a3, Slc14a1, Slc14a2, Slc15a1, Slc15a2, Slc17a1, Slc19a1, Slc1a2, Slc1a6, Slc20a2, Slc22a1, Slc23a3, Slc24a2, Slc25a20,
Slc25a26, Slc25a30, Slc26a1, Slc27a2, Slc28a2, Slc2a4, Slc2a5, Slc34a1, Slc35a1, Slc35f6, Slc41a2, Slc4a1, Slc4a3, Slc6a2, Slc6a20a, Slc6a3, Slc6a5, Slc6a6, Slc6a7, Slc6a9, Slc7a3, Slc9a1, Slc9a2, Slco1a2, Slco2a1,
Slfn2, Slk, Slx9, Smad1, Smad4, Smarca4, Smc3, Smc4, Smcp, Smim12, Snap29, Snap91, Snrpb, Sod3, Sox10, Sp4, Spam1, Spp2, Srd5a3, Srgn, Ss18, Ssrp1, Sstr4, St6gal1, St6galnac3,
Stambp, Star, Stat2, Stat5a, Stk24, Stmp1, Sts, Stx7, Stxbp5, Sult1c3, Sult1d1, Sult5a1, Supv3l1, Svbp, Svil, Svs3b, Sycp3, Syk, Syngr1, Syngr2, Synpo, Sys1, Syt7, Tacr3, Tardbp,
Tbc1d23, Tbk1, Tbp, Tcf21, Tcn2, Teddm1a, Tff3, Tg, Tgfbr2, Tgm4, Thbd, Thrsp, Timp1, Timp3, Tjp2, Tle4, Tln1, Tlr4, Tmem101, Tmem120a, Tmem205, Tmem218, Tmem237, Tmem255b, Tmem53,
Tmigd3, Tmod1, Tmsb15b2, Tmt1b, Tnc, Tnfrsf1b, Tnnc2, Tnni3, Tnnt2, Tnr, Tns1, Tns2, Togaram1, Top2a, Tpbpa, Tpm2, Tpm4, Tpo, Trappc14, Trh, Trib3, Trim23, Ttc8, Tulp1, Txnip,
Txnl4b, Ube2e3, Ube2h, Ube2q2, Uck2, Ucp3, Ugt2b35, Ugt8, Umod, Unc5b, Uox, Urgcp, Usf2, Usp37, Utrn, Vav2, Vcam1, Vcan, Vcf1, Vezf1, Vipr1, Vom2r53, Vom2r75, Vps26a, Vps39,
Vtn, Vwf, Wasl, Wbp4, Wdpcp, Wdr74, Wee1, Wfdc1, Wt1, Xpo7, Xrcc5, Xrn2, Xylt2, Ybx1-ps3, Zc3hc1, Zcchc8, Zdhhc5, Zeb1, Zfp111, Zfp326, Zfp386, Zfp426, Zfp775, Zhx2, Zp2,
Zup1

Genes annotated directly: confidence 1, Array (1155):
Aadat, Aagab, Aatk, Abcb6, Abcc1, Abcc9, Abracl, Acaa2, Acadl, Acat1, Acat2, Ache, Acox1, Acp3, Acsl1, Acsl4, Acsl5, Acsl6, Actc1, Acvr2b, Adam17, Adarb1, Adcy2, Adcyap1, Add3,
Adgrl2, Adh4, Adipor2, Adissp, Adk, Adprh, Adra1d, Aebp1, Afp, Aftph, Agt, Agtpbp1, Agtr1a, Agtr1b, Agxt, Aif1, Aimp2, Ak1, Ak3, Ak4, Akap1, Akap11, Akap12, Akap8, Akip1,
Akr1d1, Akr7a2, Aktip, Alas1, Alb, Aldh2, Aldh3a2, Aldh7a1, Alg10, Alox15, Anapc4, Ankfy1, Ankib1, Anp32a, Anxa2, Anxa6, Aopep, Ap1b1, Ap1s1, Ap2a2, Apba2, Apc, Apex1, Aph1a, Apob,
Apoc3, Apod, Aprt, Aqr, Arc, Arf3-2, Arf4, Arf6, Arfgap1, Arfgap2, Arfrp1, Arhgap1, Arhgap25, Arhgef4, Arl10, Arl6ip4, Arpc1b, Arpc4, Arpc5l, Arrb2, Art2b, Asb1, Asic2, Asl, Asnsd1,
Atf2, Atg13, Atg16l1, Atp13a1, Atp1b2, Atp2b3, Atp2b4, Atp2c1, Atrn, Atxn3, Azgp1, B4galnt1, Bag6, Bcar1, Bckdha, Bckdhb, Bcl2l1, Bcl2l11, Bdnf, Begain, Bet1l, Bhlhe41, Bicd2, Blmh, Bloc1s2,
Blvra, Bmal1, Bmyc, Boc, Bpifa2f, Bpnt1, Brap, Brcc3, Btg1, Btg2, Btg3, Bud31, C19h19orf53, C1qb, C1qbp, C1r, C7h22orf23, C9h2orf69, Ca2, Ca4, Cacna1a, Cacna1b, Cacna1c, Cacna1d, Cacnb2,
Cacnb3, Cadm1, Cadps2, Calu, Camk1, Camk2g, Camk4, Cand1, Cap1, Capn2, Capza1, Casp2, Casp3, Cast, Cat, Cavin3, Cbfb, Cby1, Ccdc124, Ccnd1, Ccnd3, Ccndbp1, Ccnl1, Cct3, Cd200,
Cd44, Cd47, Cd63, Cd74, Cd82, Cdc123, Cdc42bpa, Cdc42bpb, Cdc5l, Cdh2, Cdh8, Cdipt, Cdk13, Cdk16, Cdk18, Cdk5, Cdk5rap3, Celf2, Celsr3, Cept1, Ces1c, Cgm4, Cgref1, Champ1, Chd2,
Chga, Chka, Chkb, Chmp1a, Chmp2a, Chn2, Chordc1, Chp1, Chrm5, Chrna7, Chst10, Churc1, Ciao1, Ciao2b, Cibar1, Cipc, Cited2, Clip2, Clns1a, Clpb, Cluh, Cmtm6, Cngb1, Cnih2, Cnn3,
Cnnm4, Cnot2, Cnpy2, Cnr1, Cntfr, Cntn4, Cntnap1, Col1a1, Col3a1, Col5a2, Col8a1, Comt, Copb1, Copb2, Coro1a, Cox4i2, Cox6a2, Cox6c, Coxfa4l2, Cpd, Cplx1, Cpsf3, Cpsf4, Cpsf7, Cpt1b,
Cptp, Cr1l, Crem, Crhbp, Crip2, Cript, Crmp1, Crot, Cryab, Crygd, Csdc2, Csnk1a1, Csnk1d, Csnk1g2, Csnk2a1, Ctdsp1, Ctnnd2, Ctsh, Ctsl, Cuta, Cxxc5, Cyb5a, Cyb5b, Cyba, Cyp1b1,
Cyp27a1, Cyp2d4, Cyp4a1, Cyth2, Dact2, Dapk3, Dars1, Dbi, Dbnl, Dcaf6, Dcakd, Dclk1, Dcn, Ddah1, Ddost, Ddrgk1, Ddx46, Ddx50, Deaf1, Decr1, Dgat1, Dgcr6, Dgka, Dgkg, Dhcr7,
Dhx36, Dhx9, Dis3l2, Dkc1, Dlat, Dlg1, Dlg4, Dlgap1, Dlgap4, Dnaaf9, Dnaja3, Dnajb1, Dnajb5, Dnajb9, Dnase1, Dnm1l, Dnm2, Dnmt1, Dnpep, Doc2a, Dock9, Dpf1, Dpm2, Dpp6, Dpy19l1,
Dpysl2, Dpysl4, Dus1l, Dusp1, Dusp6, Dut, Dync1i2, Dyrk1a, Dzip3, Ece1, Ech1, Echs1, Eci1, Edem3, Ednrb, Efemp1, Egr4, Eid1, Eif2ak3, Eif2b1, Eif2b3, Eif2b5, Eif2s1, Eif2s3, Eif3d,
Eif3m, Eif4e, Eif4ebp1, Eif5, Eloc, Emb, Emd, Endod1, Epha5, Ephx1, Ercc1, Ero1b, Errfi1, Etfa, Etfdh, Evl, Exoc2, Exoc3, Ezr, F10, F1LME6_RAT, F1M7Z6_RAT, F2r, Faah, Fabp3,
Fabp6, Fabp7, Fam162a, Fam216a, Fam241b, Fam32a, Fbxo2, Fbxo21, Fbxo22, Fbxw5, Fcgr2a, Fcgrt, Fdx1, Fen1, Fer, Fgfr1, Fgfr2, Fhip2b, Fhl2, Fkbp1b, Fkbp3, Flnc, Fmc1, Fn1, Fn3k,
Fnta, Fntb, Fosl2, Foxk2, Foxn3, Frmd5, Fryl, Furin, Fut1, Fxyd1, G3bp2, G6pd, Gabra1, Gabra2, Gabra4, Gabra5, Gabrb1, Gabrd, Gabrg2, Gadd45a, Gak, Gamt, Gatm, Gclm, Gdi2,
Gfra2, Ggh, Ghr, Ghrh, Ghsr, Gipc1, Gja1, Glg1, Glmn, Glra1, Gls2, Gmpr, Gnaz, Gnb5, Gng10, Gng8, Gnl3, Gnmt, Gnpat, Gnrh1, Gnrhr, Gns, Golgb1, Gosr1, Gpam,
Gpc1, Gpc3, Gpd2, Gphn, Gpr161, Gpr176, Gps1, Grb10, Gria1, Gria4, Grik5, Grin2c, Grip2, Grk2, Grk6, Grm2, Grn, Grp, Grpel1, Gse1, Gsk3b, Gsta4, Gstk1, Gstt2, Gtf3c1,
Gucy1a1, Gyg1, H2ax, Hadhb, Hagh, Hax1, Hdac2, Hdhd2, Helz, Hgf, Hgs, Hiat1-ps1, Hibadh, Hif1a, Higd1a, Hikeshi, Hmbs, Hmga1, Hmgcr, Hmox2, Hnf1a, Hnf4a, Hnrnpd, Hnrnpf, Hook1,
Hpcal1, Hs6st1, Hsd11b1, Hsd17b8, Hsf1, Hspa13, Hspb1, Hspb6, Htr3a, Icam1, Id3, Idh1, Idh2, Idi1, Ifitm10, Ifrd1, Ift25, Ift46, Igbp1, Igf1r, Il12b, Il13, Il15, Il1b, Il1r1,
Il4r, Ilkap, Imp3, Impa1, Inf2, Ing4, Ino80e, Ins2, Ipo7, Irf1, Irf3, Irgq, Itga7, Itgae, Itgb7, Itih3, Itpr3, Ivd, Jak1, Jak2, Jtb, Junb, Jup, KACB_RAT, Kars1,
Kcna1, Kcna5, Kcnc1, Kcnc2, Kcnc3, Kcnd3, Kcnj11, Kcnn2, Kcnq3, Kctd20, Khdrbs1, Kif3c, Kifc3, Klf6, Klhl22, Kras, Krt10, Krtcap2, Kxd1, L1cam, Lenep, Lhcgr, Lhx2, Limk1, Lims1,
Lin7a, Lin7b, Lipa, Litaf, LOC100360507, LOC102546572, Lox, Loxl1, Lpar1, Lpl, Lrp3, Lsamp, Lss, Lta4h, Lxn, Lypla1, Lysmd4, Lztr1, Lzts1, M0R6H0_RAT, M0RCC9_RAT, Maco1, Macroh2a1, Madd, Maea,
Maf, Mag, Mal, Man2b1, Man2c1, Maob, Map1b, Map2k5, Mapk1, Mapk6, Mapk9, Mapkapk3, Marchf8, Matk, Mcpt1l1, Mcrs1, Mdm2, Mecr, Met, Mfge8, Mfsd12, Mgat1, Mgll, Mgst2, Minpp1,
Mios, Mllt3, Mlst8, Mmadhc, Mms19, Mogs, Mphosph8, Mpv17l, Mras, Mrpl11, Mrpl23, Mrpl24, Mrpl38, Mrpl45, Mrpl50, Mrpl58, Mrps14, Mrps31, Mrps6, Msh2, mt-Nd6, Mta1, Mtarc2, Mtdh, Mthfd1,
Mtmr7, Mtor, Mvk, Mx2, Mxi1, Myadm, Mybbp1a, Myh3, Myl12a, Mylk2, Myo5b, Myt1l, Naa20, Nae1, Nalcn, Nap1l4, Nat1, Nbl1, Ncaph2, Ncbp2, Ncoa4, Ncs1, Ndufaf3, Nectin1, Nefm,
Nek7, Nek9, Nell1, Nenf, Nf1, Nfasc, Nfia, Nfib, Nfkbia, Nfyb, Nfyc, Nkapd1, Nktr, Nmt1, Nog, Nos3, Nphp1, Nppa, Nptx1, Npy, Nqo1, Nr1d1, Nr1d2, Nr2f1, Nr2f6,
Nr3c1-2, Nr4a1, Nr4a3, Nras, Nrcam, Nrdc, Nrg1, Nrn1, Nrxn3, Nsf, Ntf3, Ntrk2, Nup153, Nup58, Nup62, Nup88, Nup98, Nxf1, Ocln, Ola1, Opcml, Or10al7, Oxr1, P22k15, P2rx2,
P2ry12, P4ha1, Pacs1, Padi2, Pafah1b2, Pak1, Pak3, Palm2akap2, Papola, Papss1, Parp1, Paxx, Pc, Pcbp4, Pcm1, Pcmtd1, Pcmtd2, Pcna, Pcsk7, Pcyt2, Pdcd10, Pdcl, Pde1b, Pde4a, Pdgfa,
Pdgfra, Pdia4, Pdp1, Pdpk1, Pdyn, Penk, Per2, Pet100, Pex2, Pex6, Pfkfb1, Pfkfb2, Pfkl, Pggt1b, Phax, Phb1, Phb2, Phf20, Phrf1, Pi4kb, Pias2, Pias3, Picalm, Pik3r2, Pin1,
Pip4p1, Pisd, Pitpna, Pitpnb, Pkn1, Pkp4, Plaat3, Plcb4, Plcg1, Plcl1, Pld1, Plec, Plekha1, Plekhm2, Pllp, Plpp1, Plrg1, Pmpca, Pmpcb, Pnoc, Pnpo, Pnrc1, Polb, Pold3, Polr1d,
Polr2g, Polr3a, Polr3k, Por, Pou3f3, Ppa2, Ppard, Ppid, Ppif, Ppil3, Ppm1a, Ppp1r12a, Ppp1r21, Ppp2r2c, Ppp2r3a, Ppp2r5a, Ppp3cb, Ppp5c, Ppp6c, Ppt1, Ppt2, Prdm2, Prdx1, Prim1, Prkaa2,
Prkar2b, Prkcd, Prlr, Prmt1, Prmt7, Prpsap1, Prpsap2, Prr13, Psma1, Psma3, Psma4, Psmc3, Psmc4, Psmd13, Psmd2, Psme2, Ptbp1, Ptgir, Ptgs1, Ptgs2, Pth1r, Ptk2, Ptpmt1, Ptpn1, Ptpn23,
Ptpra, Ptprc, Ptpre, Ptprm, Ptprz1, Pttg1ip, Pvalb, Pxn, Pygm, Rab11fip5, Rab12, Rab3b, Rab4b, Rab5b, Rabgap1l, Rad23a, Ralb, Ralbp1, Ralgapa1, Ralgds, Rap1b, Rapgef4, Rara, Rasl11b, Rb1,
Rbck1, Rbfox2, Rbm10, Rbp4, Rchy1, Rcn2, Rcn3, Reep2, Reln, Rfc1, Rfc4, Rgcc, Rgs19, Rhoa, Rhoxf5, Ric8a, Rictor, Rims1, Rnaseh2a, Rnf112, Rnf130, Rnf157, Rnf4, Rnh1, Rnpep,
Rpap2, Rpl30, Rpn2, Rpp21, Rprd2, Rragb, Rsad2, RT1-Ba, RT1-S3, Ruvbl1, Rxrg, S100a10, Safb, Samd1, Samd4b, Sart3, Scamp1, Scamp2, Scarb1, Scfd1, Schip1, Scn1a, Scn3a, Sdc3, Sdc4,
Sdhaf2, Sds, Sec11a, Sec31a, Sec61b, Sema6b, Serinc5, Serp1, Serpine2, Serpinh1, Set, Sfpq, Sftpb, Sgk1, Sgta, Sh2b1, Sh3gl3, Sh3kbp1, Shc2, Sigmar1, Sik2, Sipa1l1, Sirt7, Skic8, Slc11a2,
Slc12a2, Slc12a4, Slc13a2, Slc16a1, Slc16a7, Slc1a1, Slc22a3, Slc25a1, Slc25a10, Slc25a17, Slc25a23, Slc27a1, Slc2a2, Slc30a4, Slc32a1, Slc35b1, Slc37a4, Slc3a1, Slc4a2, Slc4a4, Slc4a7, Slc5a6, Slc6a8, Slc7a1, Slc7a5,
Slc8a1, Slit1, Smad2, Smc1a, Smn1, Snap23, Snd1, Snx4, Sod2, Sord, Sort1, Sos1, Sox13, Speg, Spint2, Spire1, Spon1, Spop, Spr, Sprr1a, Sptlc1, Sqle, Srd5a1, Sri, Srsf11,
Ssb, Ssbp1, Ssbp2, St13, St3gal2, St3gal5, Stard3, Stk25, Stk38, Stx12, Stx4, Stx5, Stx8, Sult1a1, Sult2a1, Sumo1, Sycn, Synj2, Syt1, Syt11, Syt17, Syt3, Tac1, Taf6, Taf9b,
Tagln, Taok1, Tars1, Tatdn2, Tbce, Tcea2, Tcf12, Tcf3, Tcf4, Tcp11l2, Tcta, Tef, Tent4a, Tesc, Tfpi, Tfrc, Tgfb3, Tgfbr3, Tgoln2, Thop1, Timm10b, Timm17a, Tlcd5, Tmed10, Tmeff1,
Tmem126b, Tmem183a, Tmem214, Tmem59, Tmem69, Tmod2, Tmpo, Tnfrsf21, Tnfsf13, Tnrc6b, Tns3, Top1, Tor1aip1, Tp53, Tpd52, Tpd52l2, Tpp2, Tpst2, Trap1, Trappc1, Trappc10, Trappc3, Trappc6b, Trhr, Trim32,
Trpc1, Tsc2, Tshr, Tspan17, Ttr, Tubg1, Tubgcp4, Tufm, Tvp23b, Twf1, Txn2, Txnrd1, Txnrd2, Ubac2, Ube2a, Ube2g1, Ube2g2, Ube2i, Ube2j2, Ubqln1, Ubr1, Ubr5, Ubtf, Ubxn1, Ucp2,
Ufsp2, Ugcg, Ugdh, Ugt1a1, Ugt2b, Ulk2, Unc119, Uqcc4, Use1, Usf1, Uso1, Usp19, Vamp1, Vamp3, Vat1, Vegfa, Vegfb, Vgf, Vhl, Vim, Vom1r97, Vps33b, Vps45, Washc3, Wbp11-2,
Wdfy1, Wdfy3, Wipf3, Wiz, Xpnpep1, Xtbd1, Ybx3, Yif1a, Yipf3, Ykt6, Ylpm1, Ythdc1, Zbtb38, Zc3h4, Zfand6, Zfp148, Zfp180, Zfp280d, Zfp36, Zfp423, Zfp580, Zfp622, Zfp692, Zfp697, Zftraf1,
Zmat3, Zmym3, Zmym4, Znrf1, Zswim8

Genes annotated directly: confidence 2, Array (591):
Abcd3 Abi2 Acly Acot7 Acsl3 Adap1 Add1 Adgrl1 Agrn Akr1b1 Akt1 Alcam Alpl Amd1 Amfr Anapc5 Ank3 Anxa5 Ap2b1 Ap2s1 Ap3m2 Apbb1 Arf1 Arf5 Arl1
Arl3 Arpp21 Atp1b3 Atp2b1 Atp2b2 Atp5f1a Atp5f1d Atp5if1 Atp5mc1 Atp5mc2 Atp5pd Atp5pf Atp6ap1 Atp6v0a1 Atp6v1b2 Atp6v1c1 Atp6v1d Atp6v1f Atp9a Auh Azin1 B2m B4galt6 Bad Bcat1
Becn1 Bex3 Bin1 Bnip3l C17h5orf24 Cabin1 Cabp1 Cacna2d1 Cadps Calb1 Calr Camk2d Camk2n1 Camkk1 Camkv Cap2 Capza2 Ccnd2 Ccne1 Ccng1 Cd24 Cd59b Cd9 Cdc34 Cdc37
Cdh22 Cdk17 Cdo1 Cds1 Celf1 Ces1d Chchd6 Chgb Ckmt1 Clcn3 Clta Cltb Cnbp Cnksr2 Cnp Cnrip1 Cops7a Cops8 Copz1 Cox7a2l Cox7b Coxfa4 Cplx2 Csde1 Csnk2b
Cspg5 Csrp1 Cstb Ctbp1 Ctsb Ctsd Ctss Cxcl14 Cyb5r3 Cyc1 Cycs-ps9 Cyfip2 Cyp51 Dad1 Dbn1 Dbp Dctn1 Ddn Ddt Ddx39b Ddx3x Dgkz Dlst Dnaja1 Dnaja2
Dnaja4 Dnajc5 Drd3 Dtd1 Dync1h1 Dync1i1 Dync1li2 Dynlrb1 Edf1 Eef1g Eftud2 Ehmt2 Eif3b Eif4g2 Eif4h Eif5b Elavl4 Elob Elovl5 Eno2 Enpp2 Ensa Ephx2 Ergic1 Erp29
Fabp5 Faim2 Fasn Fdft1 Fdps Fez1 Fis1 Fkbp2 Fkbp4 Flot1 Flot2 Foxg1 Fyn Gaa Gabarap Gabarapl2 Gabbr1 Gabbr2 Gabrb2 Gad1 Gap43 Gas6 Gas7 Gde1 Gdi1
Gfap Git1 Glod4 Gls Glud1 Gnai2 Gnao1 Gnb2 Gnptg Got1 Got2 Gpx1 Gpx4 Grb2 Gria2 Gria3 Grin1 Grm3 Gsk3a Gsta1 Gstm1 Gstm2 Gstm3-2 Gsto1 Gstp1
Gucy1b1 Guk1 H2az1 Hacd3 Hadha Hba-a2 Hbb-b1 Hdlbp Higd2a Hivep2 Hk1 Hmgb1-2 Hmgcs1 Hnrnpa1 Hnrnpa2b1 Hnrnpk Hnrnpu Homer1 Hpca Hpcal4 Hprt1 Hras Hsd17b12 Hsd17b4 Hsp90b1
Hspa4 Hspa5 Hspa9 Hspd1 Hspe1 Hsph1 Huwe1 Hyou1 Id2 Idh3g Igf1 Igf2 Igfbp2 Ina Inpp4a Insig1 Iqsec1 Itm2b Itpka Itpr1 Jun Kcnab2 Kcnh3 Kcnk1 Kctd13
Kiaa0930 Klf9 Klhdc3 Lamp1 Lamp2 Ldha Lep LOC100910336 LOC100911361 LOC103690022 Lrpap1 Lrrc59 Maoa Map1a Map1lc3a Map1lc3b Map2k1 Map2k2 Map3k12 Map6 Mapk14 Mapk3 Mapk8ip1 Mapk8ip2 Marcks
Mat2a Matr3 Mdh2 Me1 Mfsd6 Mgst3 Micos13 Mif Mobp Morf4l2 Mpc1 Mprip Mrfap1 Mrpl13 Mrpl3 Msmo1 Mt2 Mtch2 Mtfr2 Mycbp2 Myl12b Naca Nap1l1 Napa Ncam1
Ncdn Nckap1 Ndn Ndrg3 Ndufa3 Ndufa5 Ndufa6 Ndufa8 Ndufa9 Ndufb10 Ndufb11 Ndufb2 Ndufb3 Ndufb5 Ndufb6 Ndufc1 Ndufc2 Ndufs4 Ndufs7 Ndufs8 Ndufv2 Nedd4 Nedd8 Nefh Nefl
Nfix Nme1 Nme2 Nnat Nolc1 Nos1ap Npepps Npm1 Nptn Nptx2 Nrxn2 Nsfl1c Nsg1 Ntm Ntsr2 Nucb1 Nucleolin Nudc Nudt4 Oat Odc1 Ormdl3 P4hb Pafah1b1 Pam
Park7 Pcmt1 Pcp4 Pcsk2 Pdap1 Pde2a Pde4b Pdha1 Pdhb Pdia3 Pdia6 Pdk2 Pdzd4 Pea15 Pex14 Pfdn2 Pfkm Pfn1 Pgrmc1 Phgdh Pi4ka Pigr Pip4k2c Pip5k1c Pkia
Plcb1 Plekho1 Plpp3 Pmepa1 Pmp22 Pnck Polr2f Pomp Ppdpf Ppib Ppm1b Ppp1ca Ppp1cb Ppp1cc Ppp1r16b Ppp1r1a Ppp1r9b Ppp2ca Ppp2cb Ppp2r2a Ppp2r2b Ppp3r1 Prdx2 Prdx3 Prdx6
Prickle2 Prkaca Prkacb Prkar1a Prkce Prkcg Prkcz Prune2 Psat1 Psma2 Psma5 Psma6 Psma7 Psmb1 Psmb2 Psmb3 Psmb6 Psmc1 Psmc2 Psmc5 Psmd1 Psmd11 Psmd4 Psme1 Ptk2b
Ptma Ptms Ptn Ptov1 Ptp4a2 Ptpn5 Ptprn Ptprs Pygb Qdpr Rab10 Rab11a Rab11b Rab14 Rab28 Rab3a Rab6a Rab7a Rabac1 Rabep1 Rabggtb Rac1 Rack1-2 Raf1 Rasgrf1
Rasgrp1 Rbbp7 Resp18 Rgs4 Rheb Rhob Rpl10a Rpl14 Rpl15 Rpl18 Rpl22 Rpl23a Rpl27 Rpl29 Rpl36 Rpl4 Rplp0 Rpn1 Rps13 Rps2 Rps25 Rps7 Rpsa Rraga Rtcb
S100a1 Sart1 Scg2 Scg3 Scn1b Scn2a Scp2 Sdcbp Sdha Sec62 Sem1 Septin8 Serbp1 Serinc3 Sfxn1 Sfxn3 Sh3gl2 Sirpa Sirt2 Slc12a5 Slc1a3 Slc25a11 Slc25a14 Slc25a3 Slc25a5
Slc2a1 Slc3a2 Slc6a1 Slc6a15 Slc6a17 Smarcb1 Sncb Snf8 Snn Snrnp70 Snrpd3 Socs7 Sod1 Sorbs2 Sptan1 Sptbn2 Sqstm1 Srpk2 Srsf2 Srsf5 Ssr3 Ssr4 Sst Stip1 Stk39
Stmn4 Strn4 Stx1b Stxbp1 Suclg1 Supt5h Sv2a Svop Syn1 Syn2 Synj1 Syt4 Syt5 Taf10 Tagln3 Taldo1 Tango2 Tex261 Tf Thra Timm29 Timp2 Tjp1 Tkt Tmbim6
Tmed2 Tmem47 Tmsb10 Tnk2 Tom1l2 Tomm20 Tomm6 Tpm1 Tpm3 Tprg1l Tra2b Trim3 Trim63 Trim8 Tspan3 Tst Tuba4a Tubb2b Tubb4b Tubb5 Txnl1 Tyro3 Uba52 Ube2b Uqcc2
Uqcrc2 Uqcrfs1 Vamp2 Vcp Vdac1 Vmp1 Vps29 Vps33a Vps4a Vsnl1 Wsb2 Ywhaq Zfp106 Zfp36l1 Zfp706 Zranb2

Genes annotated directly: confidence 3, Array (156):
Actb, Akr1a1, Aldoa, Aldoc, Ap2m1, Aplp2, Apoe, App, Atp1a1, Atp1a2, Atp1a3, Atp1b1, Atp2a2, Atp5f1b, Atp5f1e, Atp5po, Atp6v0c, Atp6v1a, Bsg, Calm1, Camk2b, Canx, Cck, Cd81, Cdc42,
Chn1, Ckb, Cltc, Clu, Cox4i1, Cox5a, Cox5b, Cox6a1, Cox8a, Cpe, Crp, Cst3, Ctxn1, Cx3cl1, Dnm1, Eef1a1, Eef1a2, Eef2, Egr1, Eif4a2, Eno1, ENSRNOP00000040703, Fkbp1a, Gapdh, Glul,
Gnas, Gnb1, Grina, Hsp90ab1, Klc1, Ldhb, LOC102555453, LOC687780-2, Map2, Mapt, Mbp, Mdh1, mt-Co1, mt-Co2, mt-Cytb, mt-Nd1, mt-Nd2, mt-Nd4, mt-Nd5, Mt3, Mthfr, Ndrg2, Ndrg4, Ndufb8, Ndufb9,
Nell2, Nrgn, Oaz1, Oaz2, Olfm1, Pebp1, Pfkp, Pgam1, Pgk1, Pja2, Pkm, Plp1, Ppial4d, Ppp2r1a, Ppp3ca, Prkar1b, Prkcb, Prnp, Psap, Psmb4, Psmb5, Ptgds, Rpl11, Rpl13, Rpl13a,
Rpl17-2, Rpl18a, Rpl19, Rpl23, Rpl24, Rpl26, Rpl27a, Rpl3, Rpl31, Rpl32, Rpl35, Rpl37l1, Rpl5, Rpl6-ps1, Rpl7a-2, Rpl8, Rpl9, Rplp2, Rps11, Rps15, Rps16, Rps18, Rps23, Rps3, Rps3a,
Rps4x, Rps5, Rps6, Rps8, Rtn1, S100b, Scg5, Selenow-2, Slc25a4, Snap25, Snrpn, Sparc, Sparcl1, Spock2, Stmn1, Stx1a, Sub1, Syp, Tecr, Thy1, Tle5, Tmsb4x, Tsc22d1, Ttc3, Tuba1a,
Uchl1, Ywhab, Ywhae, Ywhag, Ywhah, Ywhaz
